hsa-miR-5701
Homo sapiens, Enrichr library miRTarBase 2017

Set type: experimentally supported targets of a microRNA
Resource: http://mirtarbase.mbc.nctu.edu.tw/

Genes (74):
- ADAM22 (ADAM metallopeptidase domain 22)
- ALKBH5 (alkB homolog 5, RNA demethylase)
- ATP5MK (ATP synthase membrane subunit k)
- CCSAP (centriole, cilia and spindle associated protein)
- CDC27 (cell division cycle 27)
- CDKN1B (cyclin dependent kinase inhibitor 1B)
- CNIH1 (cornichon family member 1)
- DDO (D-aspartate oxidase)
- DICER1 (dicer 1, ribonuclease III)
- DYRK2 (dual specificity tyrosine phosphorylation regulated kinase 2)
- EDAR (ectodysplasin A receptor)
- ERBB3 (erb-b2 receptor tyrosine kinase 3)
- ERP44 (endoplasmic reticulum protein 44)
- FOXK1 (forkhead box K1)
- G2E3 (G2/M-phase specific E3 ubiquitin protein ligase)
- GADD45A (growth arrest and DNA damage inducible alpha)
- GATA6 (GATA binding protein 6)
- GIGYF1 (GRB10 interacting GYF protein 1)
- GOSR1 (golgi SNAP receptor complex member 1)
- GPHRA (golgi pH regulator A)
- GPHRB (golgi pH regulator B)
- GPR27 (G protein-coupled receptor 27)
- GXYLT1 (glucoside xylosyltransferase 1)
- HEY2 (hes related family bHLH transcription factor with YRPW motif 2)
- HOXD11 (homeobox D11)
- INF2 (inverted formin 2)
- KCNJ10 (potassium inwardly rectifying channel subfamily J member 10)
- KLHL3 (kelch like family member 3)
- LIX1 (limb and CNS expressed 1)
- MAT2A (methionine adenosyltransferase 2A)
- METAP2 (methionyl aminopeptidase 2)
- METTL8 (methyltransferase 8, tRNA N3-cytidine)
- MTRNR2L3 (MT-RNR2 like 3 (pseudogene))
- MTRNR2L6 (MT-RNR2 like 6 (pseudogene))
- NCOA3 (nuclear receptor coactivator 3)
- NDUFS1 (NADH:ubiquinone oxidoreductase core subunit S1)
- NFE2L1 (NFE2 like bZIP transcription factor 1)
- NINJ1 (ninjurin 1)
- NR4A3 (nuclear receptor subfamily 4 group A member 3)
- NUTF2 (nuclear transport factor 2)
- ONECUT2 (one cut homeobox 2)
- OSCAR (osteoclast associated Ig-like receptor)
- PAICS (phosphoribosylaminoimidazole carboxylase and phosphoribosylaminoimidazolesuccinocarboxamide synthase)
- PDE1B (phosphodiesterase 1B)
- PHF12 (PHD finger protein 12)
- PIP4K2A (phosphatidylinositol-5-phosphate 4-kinase type 2 alpha)
- PLRG1 (pleiotropic regulator 1)
- PLSCR1 (phospholipid scramblase 1)
- POGK (pogo transposable element derived with KRAB domain)
- PRLR (prolactin receptor)
- PSMA1 (proteasome 20S subunit alpha 1)
- PTMA (prothymosin alpha)
- PURA (purine rich element binding protein A)
- RIMOC1 (RAB7A interacting MON1-CCZ1 complex subunit 1)
- RUNX1T1 (RUNX1 partner transcriptional co-repressor 1)
- SENP6 (SUMO specific peptidase 6)
- SH2D1A (SH2 domain containing 1A)
- SKI (SKI proto-oncogene)
- SKIC3 (SKI3 subunit of superkiller complex)
- SKP2 (S-phase kinase associated protein 2)
- SLC7A14 (solute carrier family 7 member 14)
- SLC7A7 (solute carrier family 7 member 7)
- SMAD4 (SMAD family member 4)
- SNAI2 (snail family transcriptional repressor 2)
- ST8SIA3 (ST8 alpha-N-acetyl-neuraminide alpha-2,8-sialyltransferase 3)
- TCERG1 (transcription elongation regulator 1)
- TMEM79 (transmembrane protein 79)
- TOP1MT (DNA topoisomerase I mitochondrial)
- UBN2 (ubinuclein 2)
- ZBTB18 (zinc finger and BTB domain containing 18)
- ZNF326 (zinc finger protein 326)
- ZNF417 (zinc finger protein 417)
- ZNF711 (ZFX family zinc finger ZNF711)
- ZNF766 (zinc finger protein 766)
